# TMP catabolic process

Organism: Gallus gallus
Source: Gene Ontology annotations
Aspect: biological process
Evidence codes: IEA electronic annotation

The chemical reactions and pathways resulting in the breakdown of TMP, ribosylthymine monophosphate.

Genes annotated directly (2):
- DPYD (dihydropyrimidine dehydrogenase): involved in, IEA
- NT5M (5',3'-nucleotidase, mitochondrial): involved in, IEA

Identifier: GO:0046045
Synonyms: TMP breakdown; TMP catabolism; TMP degradation
Parent terms: is a pyrimidine ribonucleoside monophosphate catabolic process; is a pyrimidine ribonucleotide catabolic process; is a TMP metabolic process
